Organism: Macaca mulatta
Source: Gene Ontology annotations
Aspect: biological process
Evidence codes: IDA direct assay; IEA electronic annotation; ISS sequence or structural similarity

Genes annotated directly (5):
- STX1A (syntaxin 1A): involved in, IEA
- GPER1 (G protein-coupled estrogen receptor 1): involved in, IDA PMID:19131510
- STX1B (syntaxin 1B): involved in, IEA
- BGLAP (bone gamma-carboxyglutamate protein): involved in, ISS
- GPR158 (G protein-coupled receptor 158): involved in, IEA

Further genes annotated to more specific terms (2):
NLGN1, SYT1

GO term: positive regulation of neurotransmitter secretion
Any process that activates or increases the frequency, rate or extent of the regulated release of a neurotransmitter.
Identifier: GO:0001956
Synonyms: up regulation of neurotransmitter secretion; up-regulation of neurotransmitter secretion; upregulation of neurotransmitter secretion
Parent terms: is a regulation of neurotransmitter secretion; is a positive regulation of synaptic transmission; is a positive regulation of neurotransmitter transport; is a positive regulation of secretion by cell
Regulates: positively regulates neurotransmitter secretion
Child terms with annotated genes: positive regulation of spontaneous neurotransmitter secretion (1); positive regulation of synaptic vesicle exocytosis (2)
